Transcription factor: ZNF75A (zinc finger protein 75A)
Species: Homo sapiens
Database: ChEA3 tissue library, liver
Content: genes co-expressed with the factor in samples of this tissue

Co-expressed genes (300):
TMC5, RBMX, HES7, SCAND3, RPL21, TAF1D, RABGGTB, CTC1, EIF4A2, GNL3, CCAR1, NDUFS7, CSKMT, FSD2, CCNL1, C19orf48P, DKC1, UBAP2, SNHG32, NPM1P14, SETP5, CDC5L, NOP56, HINT3, COX7C,
ADCY9, RPL23A, TMEM107, RACK1, RPL17, RP11-618P17.4, RP11-701H24.9, FCGR2A, ZMYM2, RANBP1, NOP58, DDX39B, SPPL2B, ZNF638, EMC3-AS1, BLTP3A, HNRNPA1P12, RP1-232L22__B.1, FTH1P10, HAUS6P3, UST, RP1-317E23.6, PHB2, RPL3, EEF1A1P2,
DDX10P2, UBQLN4P1, FTH1P11, TPI1P3, RPL32, CTD-2554C21.1, NAMPTP1, CEP83, PDSS1P1, C10orf62, SIAE, UBE2MP1, RP11-514O12.4, GXYLT1P6, RP11-674I16.2, WDR74, RP11-290H9.2, TRO, RP11-564A8.4, WBP11P1, RP11-173G21.1, RPL14P1, PCMTD1P7, NF1P12, RP11-257I8.1,
RPS18P1, TRIM72, RP11-455B2.9, LYPLA2P1, RP11-182I10.1, GPRASP3P1, C12orf57, KXD1, RPL7P21, SDHCP4, CTD-2647E9.1, EIF4A1P13, CTB-158E9.2, H4C2, AC007229.3, PCNX2, C19orf44, H4C16, RHOT1P1, RBMS2P1, PDCD5P1, PCDHB12, AP000721.4, FEM1AP1, AC010522.1,
HSP90AA4P, AC136616.1, ZNF688, ATP5F1AP2, RP11-340I6.6, RP3-472M2.2, RP11-51L5.7, HSPD1P2, WBP1, CACNG2, RP11-188I24.1, PDGFRL, PPIL6, RP11-700P18.1, RPS8, RPS2P45, PDCD6IPP1, AC005722.4, RP11-358L22.2, RP4-785G19.2, PNRC2P1, AC004386.4, UBE4B, MTND5P12, AAK1,
HSP90AA5P, ALG1L7P, RP11-729L2.2, RP11-667M19.4, CACNA1A, ESRRAP1, HNRNPA3P10, AC092066.6, SENP2, HMGN1P14, MAGED4, RP11-43P5.1, CA15P2, RP5-994D16.11, MYOG, ABCB5, SYCP3, HOATZ, LLNLF-187D8.1, RP11-446E9.1, RNASEH2B, RP11-456J20.1, RPS4XP22, RP4-604G5.3, RP11-386M24.4,
RP11-540D14.8, FKBP4P2, CHTF8P1, SAP18P2, EFCAB14P1, ATP1B3P1, RP11-347H15.2, DOCK11P1, RP11-488C13.1, HIGD1AP18, SLC25A38P1, SEPHS1P4, ABC13-47656900H15.1, CD3G, BRD7P2, BCDIN3D, SLC31A1P1, ACTG1P22, RBM17P1, EYA1, AC126365.1, RTN3P1, FHP1, RP4-791K14.2, RP11-154D6.2,
PPM1N, YTHDF2P1, DCUN1D3, EIF4A1, MXRA5Y, SPHAR, CTD-2666L21.3, RP11-47G11.2, IL6STP1, CDKL1, AC090602.2, ADRB1, MTHFD2P1, AC005822.1, GBP1P1, RP11-82K18.2, TTC16, PPP1R42, RPL9P28, RPS10P3, RP11-93O17.2, CNOT6LP1, DPP9, SYT14, RPL7P9,
ZNF652, GPR85, OTUD6A, MATN4, RP3-514P16.1, RP11-241F15.10, SERAC1, KIF3B, EFCAB10, CSF2RA, CELF5, RWDD4P1, ATF4P4, GRIA4, DCLRE1C, RP11-136C24.3, FAM120A2P, DNAJB12, BNIP3P42, EFR3B, ZNF66, RBM14-RBM4, LRRC37A, SNHG33, HSP90AA2P,
NOP53, UBTFL9, RP11-112L18.1, ALG14, UBTFL11, FBXL17, ZNF284, CH17-385C13.2, MIMS1, DCANP1, FAM110D, CTC-554D6.1, GCM1, RPGRIP1, EEF1A1P19, ZNF333, H3C6, ZNF70, RPL7L1P2, NEK8, AC144530.1, TIAL1, PIGHP1, CUL9, PIGX,
CDC42SE1, GAPDHP58, ARHGAP44, RPS3AP46, RP11-354K4.1, CTD-2207O23.12, PCDHB1, USF1, GDPGP1, PLAG1, PCNPP3, LRRIQ4, CNR2, MS4A6E, FOXK1, RPL7P15, RIN2, MRPS12, SLC9B1, MRPL37P1, ZZEF1, RP11-820K3.2, KRT18P29, MAB21L1, GXYLT1P5,
TOX4, DNAJB5P1, RSL24D1P1, GALK2, KRT8P2, TRIML2, SLC30A7, EXD1, CBLIF, RSRC1, PGAM1P11, MYO3B, RP5-928E24.4, FGF8, DLEC1, ZDHHC15, CTD-2062F14.2, DBP, SCUBE1, ELAVL3, LMO3, RPL13A, NRBF2P5, RP11-941H19.1, PMS2P9
